Relations of Homo sapiens NPY5R in curated interaction databases, through Pathway Commons

NPY5R interacts with NPY (HPRD) [PMID 12007534]; NUPR1 (IntAct/BioGRID) [PMID 21988832]; PYY (HPRD) [PMID 12665544]; RNF181 (IntAct/BioGRID) [PMID 21988832].